Transcription factor: Pou2f2 (POU domain, class 2, transcription factor 2)
Species: Mus musculus
Database: DoRothEA
Confidence scale: A (highest, curated) to E (lowest, predicted from motifs or co-expression)

Confidence C, positive mode of regulation (85):
Abr, Ank1, Ankrd44, Anks1b, App, Arhgap25, Arhgef3, Bbx, Cacnb4, Cd226, Cdk14, Chd9, Ciita, Cotl1, Dlgap4, Dock10, Dock2, Dock9, Dpysl2, Dst, Ebf1, Egln3, Egr2, Ehmt1, Etl4,
Gpcpd1, Gpr15, Grip1, Gse1, H2-Ea, H2-Ob, H2bc14, Hivep3, Id2, Il21r, Il5, Inpp4a, Inpp5d, Ipcef1, Irag2, Kcnn3, Kdm2b, Kdm4b, Lat2, Lcp1, Lrrk1, Lyn, Map3k8, Myh9, Nedd4l,
Nedd9, Nlrc5, Osbpl3, Pdzd2, Pik3r5, Pik3r6, Plek, Pou2af1, Pou2f1, Prex1, Prkcb, Ptprj, Rabgap1l, Rel, Rhbdf2, Rhoh, Runx3, Ryr1, Sbno2, Scaper, Sema4d, Smad3, Sorbs2, Spi1, Spp1,
Stk10, Tbxas1, Tcf4, Tmc6, Tnfaip8, Tnfrsf13b, Traf3, Vwa3b, Zcchc2, Zfp532
